TPRA1 (Homo sapiens): relations recorded in curated interaction databases

TPRA1 interacts with APP (BioGRID) [PMID 21832049]; ATG9A (IntAct/BioGRID) [PMID 28514442, 33961781]; ATP13A1 (BioGRID) [PMID 33961781]; ATP13A3 (IntAct/BioGRID) [PMID 28514442, 33961781]; ATP4A (BioGRID) [PMID 17255364]; BMPR1B (IntAct/BioGRID) [PMID 28514442, 33961781]; CLN3 (BioGRID) [PMID 33961781]; CYP2S1 (IntAct/BioGRID) [PMID 28514442, 33961781]; DOLK (IntAct/BioGRID) [PMID 28514442, 33961781]; FAM241B (IntAct/BioGRID) [PMID 28514442]; GHITM (IntAct/BioGRID) [PMID 28514442, 33961781]; GPR25 (IntAct/BioGRID) [PMID 32296183]; HNRNPL (BioGRID) [PMID 28611215]; ITPR2 (BioGRID) [PMID 33961781]; LNPK (IntAct/BioGRID) [PMID 28514442]; MBOAT7 (IntAct/BioGRID) [PMID 28514442]; MFSD8 (IntAct/BioGRID) [PMID 28514442, 33961781]; NLGN3 (IntAct/BioGRID) [PMID 25464930]; NPC1 (IntAct/BioGRID) [PMID 28514442]; OSBPL8 (IntAct/BioGRID) [PMID 28514442, 33961781]; RAB11A (BioGRID) [PMID 34079125]; RAB4A (BioGRID) [PMID 34079125]; RETSAT (IntAct/BioGRID) [PMID 28514442, 33961781]; SC5D (IntAct/BioGRID) [PMID 28514442, 33961781]; SLC12A9 (IntAct/BioGRID) [PMID 28514442, 33961781].
TPRA1 interacts with SLC30A5 (IntAct/BioGRID) [PMID 28514442, 33961781]; SLC30A6 (IntAct/BioGRID) [PMID 28514442, 33961781]; SLC6A8 (IntAct/BioGRID) [PMID 28514442, 33961781]; SNX13 (IntAct/BioGRID) [PMID 28514442, 33961781]; SPPL3 (IntAct/BioGRID) [PMID 28514442, 33961781]; TMEM143 (IntAct/BioGRID) [PMID 28514442, 33961781]; TMEM63A (IntAct/BioGRID) [PMID 28514442, 33961781]; TMEM63B (IntAct/BioGRID) [PMID 28514442, 33961781]; TOP3B (BioGRID) [PMID 35748872].